Organism: Mus musculus
Source: miEAA, TransmiR Transcription factors precursor

microRNAs (36):
- mmu-mir-292b
- mmu-mir-291a
- mmu-mir-743b
- mmu-mir-290b
- mmu-mir-293
- mmu-mir-3074-2
- mmu-mir-692-2
- mmu-mir-295
- mmu-mir-692-3
- mmu-mir-3535
- mmu-mir-1894
- mmu-mir-294
- mmu-mir-3471-1
- mmu-mir-6952
- mmu-mir-5620
- mmu-mir-6899
- mmu-mir-290a
- mmu-mir-6992
- mmu-mir-1947
- mmu-mir-682
- mmu-let-7f-2
- mmu-mir-98
- mmu-mir-1930
- mmu-mir-7029
- mmu-mir-6546
- mmu-mir-292a
- mmu-mir-7091
- mmu-mir-6930
- mmu-mir-3113
- mmu-mir-219a-1
- mmu-mir-291b
- mmu-mir-207
- mmu-mir-101c
- mmu-mir-6236
- mmu-mir-8102
- mmu-mir-743a

microRNA set: Supt6
